# blood vessel remodeling

Organism: Bos taurus
Source: Gene Ontology annotations
Aspect: biological process
Evidence codes: IEA electronic annotation; ISS sequence or structural similarity

The reorganization or renovation of existing blood vessels.

Genes annotated directly (2):
- MEF2C (myocyte enhancer factor 2C): involved in, ISS
- RSPO3 (R-spondin 3): involved in, ISS

Genes annotated directly: involved in, IEA (6):
CCR2, EDNRA, NPPC, NOL3, ACVRL1, BMPR2

Identifier: GO:0001974
Synonyms: blood vessel remodelling
Parent terms: is a tissue remodeling
